Organism: Xenopus tropicalis
Source: Gene Ontology annotations
Aspect: molecular function
Evidence codes: IBA biological aspect of ancestor; IEA electronic annotation

Genes annotated directly (3):
- exd3 (exonuclease 3'-5' domain containing 3): enables, IBA
- xpo6 (exportin 6): enables, IEA
- nup42 (nucleoporin 42): enables, IBA

Genes annotated directly: enables, IEA; IBA (6):
xpo4, LOC100486598, xpo5, xpo5.2, xpo7, xpo1

GO term: nuclear export signal receptor activity
Combining with a nuclear export signal (NES) on a cargo to be transported, to mediate transport of a the cargo through the nuclear pore, from the nuclear lumen to the cytoplasm. The cargo can be either a RNA or a protein.
Identifier: GO:0005049
Synonyms: NES receptor
Parent terms: is a nucleocytoplasmic carrier activity
